# AATF (apoptosis antagonizing transcription factor)

Organism: Homo sapiens
Source: ENCORI (starBase) RBP targets from CLIP-seq

Bound RNAs (257):
RPL4 ELF1 SRGAP2C AHRR RPL3 CHFR SF3B3 TRAF7 NOP53 AGAP1 RPL10 CCAR1 EIF5 PDXK ATP5F1B EIF4B BAZ2A AP1G1 NSD2 RPSA HSP90AA1 OSBPL1A HSP90AB1 DKC1 RPL27A
PPP1CB IKZF1 RPS3A RASA3 EGFL7 FOXJ3 SEC31A TNPO2 AC068831.6 TRA2B JAG2 SNX29 RNASET2 PTCD3 ATP6V0E1 EEF1B2 MLXIP TRRAP SLC25A43 PIGQ IQCE GMPR HNRNPA2B1 RPS12 TMEM107
CCDC200 SLC1A5 ERICH1 ARID3A IPO7 PPAN-P2RY11 AC104389.6 WDR4 HBG2 RPL23 RYR2 MED12L HNRNPA3 PTBP2 HMGCS1 SLC25A37 AKT1 SLC37A3 PGK1 RBMX HBG1 PHB2 ALDOA FAM178B EZH2
GIPR ATG16L1 MATR3 ABL1 PSME4 WDR43 BSG CKAP5 EEF1E1 ACTB TPT1 TOMM20 LUC7L2 GNL3 TAF15 SNRPB AC093512.2 PPAN NOP56 EIF1AX HFM1 RPLP2 EEF2 RPL13A CHLSN
GCNT1 ADARB1 SLC6A8 UBAC2 FUS UBAC1 RPL5 UBAP2L MED24 SLC47A1 COX7C SPPL2B HP1BP3 TARDBP RPS3 LARP4 HSPA9 WDR74 RPL18A HNRNPU RANBP1 GPI LGMN FMC1-LUC7L2 KPNA4
SNX5 GGA2 SRSF5 RPS20 HMGB2 BHLHE40 RAB3GAP2 MTRNR2L8 FASN GSE1 NUCLEOLIN PID1 SRSF4 FLCN ODC1 RPL37 SNRNP70 ACADM ISYNA1 NOP58 PLCG2 MT-CO2 TCP1 RABGGTB UBE2D3
MT-CO1 SNRPA DYRK1A RPL39 MAT2A NUDT4 EIF4G2 ACVR1 MPP1 AAMDC FTH1 NUP210 PICALM RPL30 SDF2L1 RPLP1 SEC14L1 KHDC4 SLCO5A1 LASP1 RCC1 AC104389.5 FASTKD4 NCAPD2 OAZ1
CBFA2T3 SBNO2 DGCR8 CWF19L1 TAF1D TSR1 AC005258.1 CSKMT AHCTF1 SENP3-EIF4A1 MLLT1 OVOL2 AC008763.2 STXBP2 SUN1 HSPA8 BBC3 CPSF1 EHMT1 AC055811.2 LUC7L3 EIF4G1 TFRC UBAP2 PDE3A
PUM1 SRRM2 DDB2 RACK1 RPS13 DVL1 NAP1L1 PIM1 PABPC4 RPL7A CCNB1IP1 ANKRD30BL RPS8 RPL23A GOLGA3 OGT NAA38 RPL21 DHFR CCDC57 SLC25A3 EIF3A MOB1B PHACTR1 VEGFA
RPL13 KANSL2 AGRN SEMA4C SETD5 CNOT1 PRC1 CEP295 EEF1E1-BLOC1S5 GET4 AL159163.1 PPP1CC FTL GAK RPL17 RPS11 RPL17-C18orf32 MRPL3 EIF4A2 EIF4A1 CALR FDFT1 VPS13D IARS1 RPL12
GOLGA2 MFGE8 PDCD6-AHRR XPO1 TXNRD2 HNRNPH1 RPS2
